# negative regulation of type I interferon production (GO:0032480)

Organism: Homo sapiens
Source: miEAA, GO Annotations indirect mature

microRNAs (562):
hsa-miR-378a-5p, hsa-miR-659-5p, hsa-miR-3157-5p, hsa-miR-6796-3p, hsa-miR-193a-3p, hsa-miR-320a-3p, hsa-miR-195-5p, hsa-miR-4650-3p, hsa-miR-6778-5p, hsa-miR-550b-2-5p, hsa-miR-548z, hsa-miR-384, hsa-miR-5692c, hsa-miR-4785, hsa-miR-129-5p, hsa-miR-4537, hsa-miR-6735-5p, hsa-miR-6873-5p, hsa-miR-633, hsa-miR-3140-3p, hsa-miR-517c-3p, hsa-miR-4709-5p, hsa-miR-2909, hsa-miR-92a-3p, hsa-miR-103a-3p,
hsa-miR-3667-3p, hsa-miR-6859-5p, hsa-miR-124-3p, hsa-miR-4692, hsa-miR-376c-5p, hsa-miR-3142, hsa-miR-6086, hsa-miR-8071, hsa-miR-658, hsa-miR-6088, hsa-miR-6832-3p, hsa-miR-4500, hsa-miR-302b-3p, hsa-miR-4524a-5p, hsa-miR-670-5p, hsa-miR-5189-5p, hsa-miR-6858-3p, hsa-miR-8087, hsa-miR-4766-5p, hsa-miR-490-3p, hsa-miR-4712-3p, hsa-miR-455-3p, hsa-miR-3128, hsa-miR-6754-5p, hsa-miR-3652,
hsa-miR-548aa, hsa-miR-4528, hsa-miR-6846-5p, hsa-miR-4439, hsa-miR-4648, hsa-miR-6793-3p, hsa-miR-6833-3p, hsa-miR-2681-5p, hsa-miR-218-5p, hsa-miR-34b-3p, hsa-miR-6851-5p, hsa-miR-891b, hsa-miR-10b-5p, hsa-miR-4797-5p, hsa-miR-6808-5p, hsa-miR-27a-3p, hsa-miR-5584-3p, hsa-miR-8064, hsa-miR-520d-3p, hsa-miR-132-3p, hsa-miR-6848-5p, hsa-miR-3177-5p, hsa-miR-4662a-3p, hsa-miR-8068, hsa-miR-30b-5p,
hsa-miR-194-3p, hsa-let-7a-5p, hsa-miR-519d-3p, hsa-miR-5579-3p, hsa-miR-1236-3p, hsa-miR-802, hsa-miR-548av-5p, hsa-miR-6893-5p, hsa-miR-4524b-5p, hsa-miR-1305, hsa-miR-4252, hsa-miR-122-5p, hsa-miR-891a-3p, hsa-miR-520h, hsa-miR-3937, hsa-miR-6847-3p, hsa-miR-4722-3p, hsa-miR-4764-5p, hsa-miR-5580-3p, hsa-miR-1255b-5p, hsa-miR-6729-3p, hsa-let-7g-5p, hsa-miR-3973, hsa-miR-203a-3p, hsa-miR-4324,
hsa-miR-6763-5p, hsa-let-7b-5p, hsa-miR-5739, hsa-miR-499a-5p, hsa-miR-744-3p, hsa-miR-126-5p, hsa-miR-4691-3p, hsa-miR-4659b-3p, hsa-miR-4443, hsa-miR-766-3p, hsa-miR-4649-3p, hsa-miR-4743-5p, hsa-miR-98-5p, hsa-miR-3158-5p, hsa-miR-379-5p, hsa-miR-5006-3p, hsa-miR-302a-3p, hsa-miR-484, hsa-miR-548ap-3p, hsa-miR-376b-5p, hsa-miR-107, hsa-miR-23a-3p, hsa-miR-3613-3p, hsa-miR-4781-3p, hsa-miR-4644,
hsa-miR-3616-3p, hsa-miR-128-3p, hsa-miR-6782-5p, hsa-miR-4684-3p, hsa-miR-1976, hsa-miR-30c-2-3p, hsa-miR-501-5p, hsa-miR-1827, hsa-miR-543, hsa-miR-101-3p, hsa-miR-1227-3p, hsa-miR-6811-3p, hsa-miR-188-3p, hsa-miR-548d-3p, hsa-miR-138-5p, hsa-miR-3165, hsa-miR-3125, hsa-miR-8054, hsa-miR-4784, hsa-miR-664b-5p, hsa-miR-6799-5p, hsa-miR-1233-5p, hsa-miR-4770, hsa-miR-607, hsa-miR-6506-5p,
hsa-miR-520b-3p, hsa-miR-759, hsa-miR-7973, hsa-miR-92b-5p, hsa-miR-3614-5p, hsa-miR-3681-3p, hsa-miR-335-3p, hsa-miR-6734-3p, hsa-miR-4676-5p, hsa-miR-369-3p, hsa-miR-6738-5p, hsa-miR-4651, hsa-miR-4668-3p, hsa-miR-4672, hsa-miR-328-3p, hsa-miR-24-3p, hsa-miR-615-3p, hsa-miR-3942-5p, hsa-miR-5088-5p, hsa-miR-660-3p, hsa-miR-1247-3p, hsa-miR-503-5p, hsa-miR-30d-5p, hsa-miR-2110, hsa-miR-548ac,
hsa-miR-3155b, hsa-miR-19b-3p, hsa-miR-4756-5p, hsa-miR-939-3p, hsa-miR-129-1-3p, hsa-miR-608, hsa-miR-421, hsa-miR-4536-5p, hsa-miR-3166, hsa-miR-376a-3p, hsa-miR-541-5p, hsa-miR-6870-3p, hsa-miR-517-5p, hsa-miR-8485, hsa-miR-544a, hsa-miR-4666a-5p, hsa-miR-4722-5p, hsa-miR-7151-5p, hsa-miR-6756-5p, hsa-miR-197-3p, hsa-miR-6735-3p, hsa-miR-1228-3p, hsa-miR-4802-5p, hsa-miR-302c-5p, hsa-miR-372-5p,
hsa-miR-520e-3p, hsa-miR-3198, hsa-miR-194-5p, hsa-miR-1255a, hsa-miR-302e, hsa-miR-3135b, hsa-miR-3689d, hsa-miR-654-5p, hsa-miR-7851-3p, hsa-miR-3605-5p, hsa-miR-4436b-3p, hsa-miR-1914-3p, hsa-miR-3927-3p, hsa-let-7e-5p, hsa-miR-6768-5p, hsa-miR-3145-5p, hsa-miR-7977, hsa-miR-4789-5p, hsa-miR-373-3p, hsa-miR-450a-2-3p, hsa-miR-511-3p, hsa-miR-200b-5p, hsa-miR-642a-5p, hsa-miR-25-5p, hsa-miR-424-5p,
hsa-miR-204-5p, hsa-miR-329-3p, hsa-miR-454-3p, hsa-miR-34a-5p, hsa-miR-1252-5p, hsa-miR-7847-3p, hsa-miR-4257, hsa-miR-4793-5p, hsa-miR-6720-5p, hsa-miR-3175, hsa-miR-183-5p, hsa-miR-519b-3p, hsa-miR-6838-5p, hsa-miR-766-5p, hsa-miR-4446-3p, hsa-miR-17-5p, hsa-miR-8055, hsa-miR-6499-3p, hsa-miR-489-3p, hsa-miR-4306, hsa-miR-106a-3p, hsa-miR-548ao-3p, hsa-miR-30e-5p, hsa-miR-7110-3p, hsa-miR-6501-3p,
hsa-miR-324-3p, hsa-miR-4689, hsa-miR-6727-3p, hsa-miR-603, hsa-miR-3184-5p, hsa-miR-6514-3p, hsa-miR-3123, hsa-miR-4451, hsa-miR-22-3p, hsa-miR-544b, hsa-miR-6857-3p, hsa-miR-3184-3p, hsa-miR-5692b, hsa-miR-211-5p, hsa-miR-650, hsa-miR-885-3p, hsa-miR-1265, hsa-miR-15a-5p, hsa-miR-18a-3p, hsa-miR-4481, hsa-miR-339-5p, hsa-miR-6884-5p, hsa-miR-548k, hsa-miR-192-5p, hsa-miR-5187-3p,
hsa-miR-9-5p, hsa-miR-377-5p, hsa-miR-1285-3p, hsa-miR-1910-3p, hsa-miR-2467-3p, hsa-miR-4279, hsa-miR-211-3p, hsa-miR-6500-3p, hsa-miR-6873-3p, hsa-miR-4294, hsa-miR-939-5p, hsa-miR-196a-3p, hsa-miR-4771, hsa-miR-3685, hsa-miR-500a-5p, hsa-miR-616-5p, hsa-miR-4755-3p, hsa-miR-4746-3p, hsa-miR-6878-5p, hsa-miR-1180-5p, hsa-let-7c-5p, hsa-miR-7856-5p, hsa-miR-423-5p, hsa-miR-423-3p, hsa-miR-4755-5p,
hsa-miR-4768-5p, hsa-miR-335-5p, hsa-miR-6855-3p, hsa-miR-4441, hsa-miR-4330, hsa-miR-4745-5p, hsa-miR-27b-3p, hsa-miR-520a-5p, hsa-let-7d-5p, hsa-miR-6516-5p, hsa-miR-5004-5p, hsa-miR-8062, hsa-miR-1289, hsa-miR-205-5p, hsa-miR-6744-3p, hsa-miR-1178-3p, hsa-miR-520c-3p, hsa-miR-3155a, hsa-miR-4705, hsa-miR-1251-5p, hsa-miR-1321, hsa-miR-6722-3p, hsa-miR-181b-5p, hsa-miR-6875-3p, hsa-let-7i-5p,
hsa-miR-4649-5p, hsa-miR-26a-5p, hsa-miR-4486, hsa-miR-149-3p, hsa-miR-16-5p, hsa-miR-485-5p, hsa-miR-6880-5p, hsa-miR-5011-5p, hsa-miR-301b-3p, hsa-miR-3929, hsa-miR-15b-5p, hsa-miR-4301, hsa-miR-520a-3p, hsa-miR-519c-3p, hsa-miR-6857-5p, hsa-miR-6740-3p, hsa-miR-1298-5p, hsa-miR-373-5p, hsa-miR-143-5p, hsa-miR-4659a-3p, hsa-miR-8082, hsa-miR-6776-5p, hsa-miR-4534, hsa-miR-493-3p, hsa-miR-520g-3p,
hsa-miR-1264, hsa-miR-5581-3p, hsa-miR-6878-3p, hsa-miR-127-5p, hsa-miR-20b-5p, hsa-miR-2355-3p, hsa-miR-548ah-5p, hsa-miR-146a-3p, hsa-miR-6895-5p, hsa-miR-212-3p, hsa-miR-5693, hsa-miR-7154-3p, hsa-miR-1260b, hsa-miR-505-3p, hsa-miR-130b-5p, hsa-miR-6734-5p, hsa-miR-32-3p, hsa-miR-4514, hsa-miR-3529-5p, hsa-miR-7106-5p, hsa-miR-6511a-5p, hsa-miR-371b-5p, hsa-miR-1273h-3p, hsa-miR-4458, hsa-miR-301a-3p,
hsa-miR-4456, hsa-miR-4513, hsa-miR-1297, hsa-miR-6504-3p, hsa-miR-151a-3p, hsa-miR-6810-5p, hsa-miR-148b-5p, hsa-miR-6883-5p, hsa-miR-3150b-3p, hsa-miR-504-3p, hsa-miR-208a-5p, hsa-miR-3120-3p, hsa-miR-591, hsa-miR-483-3p, hsa-miR-5197-3p, hsa-miR-191-5p, hsa-miR-4465, hsa-miR-182-5p, hsa-miR-299-5p, hsa-miR-545-3p, hsa-miR-3916, hsa-miR-371a-5p, hsa-miR-6514-5p, hsa-miR-4751, hsa-miR-7843-5p,
hsa-miR-582-5p, hsa-miR-548t-3p, hsa-miR-548bb-3p, hsa-miR-4693-3p, hsa-miR-331-3p, hsa-miR-3934-3p, hsa-miR-3666, hsa-miR-7975, hsa-miR-765, hsa-miR-1205, hsa-miR-6845-3p, hsa-miR-130a-3p, hsa-miR-1200, hsa-miR-185-5p, hsa-miR-6872-3p, hsa-miR-3136-5p, hsa-miR-6513-3p, hsa-miR-6831-5p, hsa-miR-1233-3p, hsa-miR-181a-5p, hsa-miR-3156-3p, hsa-miR-1286, hsa-miR-1266-3p, hsa-miR-3613-5p, hsa-miR-646,
hsa-miR-302c-3p, hsa-miR-19a-3p, hsa-miR-7114-3p, hsa-miR-548h-3p, hsa-miR-5688, hsa-miR-5697, hsa-miR-3609, hsa-miR-508-5p, hsa-miR-3158-3p, hsa-miR-6807-5p, hsa-miR-372-3p, hsa-miR-374b-5p, hsa-miR-619-3p, hsa-miR-623, hsa-miR-6892-3p, hsa-miR-6510-5p, hsa-miR-4635, hsa-miR-4284, hsa-miR-4478, hsa-miR-3160-5p, hsa-miR-26b-5p, hsa-miR-93-5p, hsa-miR-5194, hsa-miR-10a-5p, hsa-miR-3941,
hsa-miR-3612, hsa-miR-106b-5p, hsa-miR-4477a, hsa-miR-143-3p, hsa-miR-885-5p, hsa-miR-940, hsa-miR-575, hsa-miR-4295, hsa-miR-6826-5p, hsa-miR-586, hsa-miR-1909-3p, hsa-miR-4728-5p, hsa-miR-6721-5p, hsa-miR-25-3p, hsa-miR-4430, hsa-miR-6132, hsa-miR-4267, hsa-miR-224-3p, hsa-miR-6836-5p, hsa-miR-619-5p, hsa-miR-519a-3p, hsa-miR-5089-5p, hsa-miR-6817-3p, hsa-miR-6849-3p, hsa-miR-130b-3p,
hsa-miR-7160-5p, hsa-miR-1225-3p, hsa-miR-6860, hsa-miR-6507-5p, hsa-miR-497-5p, hsa-miR-942-5p, hsa-miR-4270, hsa-miR-6825-5p, hsa-miR-6746-5p, hsa-miR-193b-3p, hsa-miR-873-5p, hsa-miR-30c-1-3p, hsa-miR-3927-5p, hsa-miR-4757-5p, hsa-miR-4739, hsa-miR-3140-5p, hsa-miR-216a-3p, hsa-miR-302d-3p, hsa-miR-3191-3p, hsa-miR-548n, hsa-miR-4309, hsa-miR-4708-5p, hsa-miR-4714-5p, hsa-miR-362-5p, hsa-miR-4695-5p,
hsa-miR-922, hsa-miR-4632-5p, hsa-miR-8085, hsa-miR-4432, hsa-miR-5196-3p, hsa-miR-6805-5p, hsa-miR-129-2-3p, hsa-miR-6512-3p, hsa-miR-23b-3p, hsa-miR-6862-3p, hsa-let-7f-5p, hsa-miR-6785-5p, hsa-miR-6858-5p, hsa-miR-200b-3p, hsa-miR-3174, hsa-miR-6729-5p, hsa-miR-2682-3p, hsa-miR-6766-5p, hsa-miR-6879-5p, hsa-miR-1911-5p, hsa-miR-99a-5p, hsa-miR-3187-5p, hsa-miR-661, hsa-miR-3150a-3p, hsa-miR-6874-3p,
hsa-miR-4640-5p, hsa-miR-374a-5p, hsa-miR-5698, hsa-miR-3928-3p, hsa-miR-5571-3p, hsa-miR-208b-5p, hsa-miR-6781-3p, hsa-miR-4703-5p, hsa-miR-6894-5p, hsa-miR-1296-5p, hsa-miR-3143, hsa-miR-541-3p, hsa-miR-1343-5p, hsa-miR-6747-3p, hsa-miR-362-3p, hsa-miR-4779, hsa-miR-6856-3p, hsa-miR-548m, hsa-miR-7703, hsa-miR-1229-3p, hsa-miR-495-3p, hsa-miR-877-3p, hsa-miR-4726-5p, hsa-miR-6741-3p, hsa-miR-148a-5p,
hsa-miR-320e, hsa-miR-605-5p, hsa-miR-214-5p, hsa-miR-6731-5p, hsa-miR-6788-5p, hsa-miR-612, hsa-miR-2276-5p, hsa-miR-1245b-5p, hsa-miR-1184, hsa-miR-4793-3p, hsa-miR-17-3p, hsa-miR-20a-5p
